Organism: Drosophila melanogaster
Source: FlyBase gene groups

Members (37):
Rack1, RpS10a, RpS11, RpS12, RpS13, RpS14a, RpS14b, RpS15, RpS15Aa, RpS15Ab, RpS16, RpS17, RpS18, RpS19b, RpS2, RpS20, RpS21, RpS23, RpS24, RpS25, RpS26, RpS27, RpS27A, RpS28-like, RpS28a,
RpS29, RpS3, RpS30, RpS3A, RpS4, RpS5a, RpS5b, RpS6, RpS7, RpS8, RpS9, sta

Gene group: Cytoplasmic small ribosomal subunit - testis-specific variant (RPS-T)
Identifier: FBgg0002129
Parent terms: subgroup of Cytoplasmic ribosomal subunits (CRP)
